# PMC7945594-Table 3.xlsx-Meta-analysis-Dn-Name

Organism: Homo sapiens
Source: Enrichr library Rummagene signatures
Set type: gene sets mined from supplementary tables of open-access papers
Resource: https://rummagene.com/

Labelled down (181):
AAR2, ABCA2, ABITRAM, ACP1, ACSF2, ACSS1, ADI1, ADIPOR1, AFTPH, ANKS1A, APLP2, APPBP2, ARB2A, ARHGEF10, ARMCX5-GPRASP2, ARNT, ARRB1, ASB11, ASPA, ATMIN, ATP6V0E1, B3GALNT1, CA9, CABP2, CALCOCO1,
CBARP, CBR1, CDIPT, CHIA, CMTM8, COA5, COLEC12, CRACR2B, CTDSPL, CYB5A, CYP4F22, DAZAP2, DCXR, DDIT3, DET1, DHRS2, DIO1, DNAJC24, DNAJC4, DNER, DOK6, DPP10, DPPA5, DPT, DPY19L4,
ECHDC3, EDDM3A, EDDM3B, EIF4A2, ERLIN2, ETFRF1, FBXL4, FBXO9, FGF13, FLT4, FLYWCH2, FMC1, FMC1-LUC7L2, FOXP4, GBGT1, GIGYF2, GOLPH3L, GPRASP2, GPX3, GUCA2B, GULP1, HDDC3, IQSEC2, ITM2B, KCTD1,
KDF1, KDM5B, L3MBTL1, LAMP1, LAPTM4A, LONRF2, LRFN3, MAMDC2, ME3, MEAF6, MED11, MICALL1, MTERF2, MTFR1, MTURN, NAPA, NEDD4L, NINL, NIPAL3, NIPSNAP3A, NIPSNAP3B, NR2F2, NRTN, NUPR1, OR10C1,
ORMDL3, P4HTM, PABIR1, PAK5, PCBP2, PCDH9, PEX7, PHC2, PIGN, PKHD1, PLPP6, PM20D1, POLR1D, PPIL6, PRDX5, PTPRU, RAB5C, RADX, RASL11B, RCOR3, RDH12, RETREG3, RHCE, RHD, RNF10,
RNF130, RNF141, RNMT, SESN1, SEZ6L2, SIDT2, SLC16A7, SLC22A15, SLC26A7, SLC26A9, SLC29A1, SLC35A4, SLC39A1, SLC49A4, SMIM11, SORBS1, SPSB3, SPX, SS18L1, SSBP3, ST13, ST13P4, ST13P5, STX12, SYNGR1,
SYNJ2BP, TDRD3, TM2D1, TMEM161B, TMEM171, TMEM190, TMEM219, TMEM245, TMPRSS6, TMTC4, TPST1, TRAPPC6A, TSPYL1, TSPYL4, TSPYL6, TTC17, TUT1, UCK1, USP47, WBP2, WDR26, XK, YPEL1, ZBTB24, ZBTB33,
ZCRB1, ZFAND1, ZHX3, ZNF395, ZNF585A, ZNF585B

Study: PMC7945594
